microRNA set: GDP-L-fucose synthase activity (GO:0050577)
Species: Homo sapiens
Database: miEAA, GO Annotations indirect mature

microRNAs (2):
hsa-miR-26b-5p, hsa-miR-346
